# LABETALOL HYDROCHLORIDE

Organism: Homo sapiens
Source: Harmonizome dataset DGIdb Drug Targets 2026
Set type: drug
Association: protein-drug associations by data aggregation and curation
Measurement: association by data aggregation

Genes (10):
- ADRB3 (adrenoceptor beta 3)
- ADRA2B (adrenoceptor alpha 2B)
- ADRA1B (adrenoceptor alpha 1B)
- ADRA1D (adrenoceptor alpha 1D)
- ADRA2A (adrenoceptor alpha 2A)
- ADRA2C (adrenoceptor alpha 2C)
- ADRB1 (adrenoceptor beta 1)
- ADRA1A (adrenoceptor alpha 1A)
- ADRB2 (adrenoceptor beta 2)
- HSD17B10 (hydroxysteroid 17-beta dehydrogenase 10)

Link: https://dgidb.org/results?searchType=drug&searchTerms=LABETALOL HYDROCHLORIDE
